Organism: Homo sapiens
Source: Harmonizome dataset Pathway Commons Protein-Protein Interactions
Set type: interacting protein
Association: protein-protein associations from low-throughput or high-throughput protein-protein interaction data
Measurement: association by data aggregation

Genes (33):
ACLY, ACTB, ACTG1, ACTN4, CDK6, CDKN2A, CEP57, EEF2, EPHA3, F5, GAPDH, HNRNPA2B1, HNRNPC, HSP90AA1, HSP90AB1, HSPA4, HSPA8, HSPA9, MCM6, MTR, MYL12A, PCNA, PDCD6, RIN2, RUVBL2,
SNRPA, SNRPB, TUBA1A, TUBA1C, TUBB, TUBB4B, UBE4B, USP26

Set: MMRN1
multimerin 1. Multimerin is a massive, soluble protein found in platelets and in the endothelium of blood vessels. It is comprised of subunits linked by interchain disulfide bonds to form large, variably sized homomultimers. Multimerin is a factor V/Va-binding protein and may function as a carrier protein for platelet factor V. It may also have functions as an extracellular matrix or adhesive protein. Recently, patients with an unusual autosomal-dominant bleeding disorder (factor V Quebec) were found to have a deficiency of platelet multimerin. [provided by RefSeq, Jul 2008] (NCBI Entrez Gene Database, 22915)
Link: http://www.ncbi.nlm.nih.gov/gene/22915
